# Tril

Organism: Mus musculus
Source: miEAA, miRTarBase mature

microRNAs (6):
mmu-miR-1943-5p, mmu-miR-1966-5p, mmu-miR-329-3p, mmu-miR-362-3p, mmu-miR-409-5p, mmu-miR-466i-3p
